# nonpapillary renal cell carcinoma

Organism: Xenopus tropicalis
Source: Alliance of Genome Resources disease annotations
Evidence codes: IEA electronic annotation

A hereditary renal cell carcinoma that has material basis in a loss of 3p13-pter sequences.

Associated genes (1):
- flcn (folliculin): implicated via orthology, IEA based on Flcn (Mmu)

Identifier: DOID:0050387
Parent terms: is a hereditary renal cell carcinoma
